Organism: Candida dubliniensis CD36
Source: Gene Ontology annotations
Aspect: biological process
Evidence codes: IEA electronic annotation

Genes annotated directly: acts upstream of or within, IEA (6):
- KIP4 (Kip4p)
- DYN1 (dynein heavy chain)
- CD36_01960 (uncharacterized protein)
- KAR3 (Kar3p)
- KIP3 (tubulin-dependent ATPase)
- KIP1 (Kip1p)

Further genes annotated to more specific terms (11):
- CD36_10560 (microtubule-binding protein)
- CD36_27700 (kinetochore-associated Ndc80 complex subunit)
- CD36_32280 (uncharacterized protein)
- CD36_34770 (uncharacterized protein)
- CDC5 (polo kinase)
- DNM1 (dynamin-related GTPase)
- KIP2 (Kip2p)
- MYO1 (myosin 1)
- NUF2 (kinetochore-associated Ndc80 complex subunit)
- TUB1 (alpha-tubulin)
- TUB2 (beta-1 tubulin)

GO term: microtubule-based movement
A microtubule-based process that results in the movement of organelles, other microtubules, or other cellular components. Examples include motor-driven movement along microtubules and movement driven by polymerization or depolymerization of microtubules.
Identifier: GO:0007018
Parent terms: is a microtubule-based process
Child terms with annotated genes: transport along microtubule (5); establishment of mitochondrion localization, microtubule-mediated (1); microtubule sliding (1); chromosome movement towards spindle pole (5); microtubule polymerization based movement (3)
